GO term: lung vasculature development
Species: Mus musculus
Database: Gene Ontology annotations
Description: The biological process whose specific outcome is the progression of a lung vasculature from an initial condition to its mature state. This process begins with the formation of the lung vasculature and ends with the mature structure. The lung vasculature is composed of the tubule structures that carry blood or lymph in the lungs.
Identifier: GO:0060426
Synonyms: pulmonary vasculature development
Parent terms: is a vasculature development; part of lung development
Aspect: biological process
Evidence codes: IDA direct assay; IEA electronic annotation; IGI genetic interaction; IMP mutant phenotype; ISO sequence orthology; ISS sequence or structural similarity

Genes annotated directly (13):
- Bmp2 (bone morphogenetic protein 2): involved in, IEA; ISO
- Bmp4 (bone morphogenetic protein 4): involved in, ISS; IEA; ISO
- Bmpr2 (bone morphogenetic protein receptor type 2): involved in, IEA; ISO
- Errfi1 (ERBB receptor feedback inhibitor 1): involved in, IMP PMID:19710174
- Foxf1 (forkhead box F1): involved in, IEA; ISO
- Id1 (inhibitor of DNA binding 1, HLH protein): acts upstream of or within, IMP PMID:17717145
- Ift88 (intraflagellar transport 88): acts upstream of or within, IMP PMID:19036983
- Igf1 (insulin-like growth factor 1): acts upstream of or within, IGI with Lif (results in development of left lung epithelium) PMID:16691571; IGI with Lif (results in development of right lung epithelium) PMID:16691571; IMP (results in development of left lung epithelium) PMID:16691571; IMP (results in development of right lung epithelium) PMID:16691571
- Lif (leukemia inhibitory factor): acts upstream of or within, IGI with Igf1 (results in development of left lung epithelium) PMID:16691571; IGI with Igf1 (results in development of right lung epithelium) PMID:16691571
- Stra6 (stimulated by retinoic acid gene 6): involved in, ISO
- Tcf21 (transcription factor 21): acts upstream of or within, IMP PMID:10572052
- Vegfa (vascular endothelial growth factor A): acts upstream of or within, IMP (occurs in lung) PMID:11169844; IDA (occurs in lung) PMID:11066091
- Wfdc2 (WAP four-disulfide core domain 2): involved in, IMP PMID:31780266
